# maintenance of postsynaptic specialization structure

Organism: Rattus norvegicus
Source: Gene Ontology annotations
Aspect: biological process
Evidence codes: EXP inferred from experiment; IDA direct assay; IEA electronic annotation; IMP mutant phenotype; ISO sequence orthology

A process which maintains the organization and the arrangement of proteins in the presynaptic specialization.

Genes annotated directly (10):
- Adgrl3 (adhesion G protein-coupled receptor L3): involved in, ISO
- Cadm1 (cell adhesion molecule 1): involved in, ISO
- Git1 (GIT ArfGAP 1): involved in, IEA
- Hspa8 (heat shock protein family A (Hsp70) member 8): involved in, EXP (occurs in glycinergic synapse; occurs in spinal cord) PMID:21209184; IDA (occurs in glycinergic synapse; occurs in spinal cord) PMID:21209184; IMP (occurs in glycinergic synapse; occurs in spinal cord) PMID:21209184
- Itgb1 (integrin subunit beta 1): involved in, EXP (occurs in glycinergic synapse; occurs in spinal cord) PMID:20935643; IDA (occurs in glycinergic synapse; occurs in spinal cord) PMID:20935643; IEA
- Itgb3 (integrin subunit beta 3): involved in, EXP (occurs in glycinergic synapse; occurs in spinal cord) PMID:20935643; IDA (occurs in glycinergic synapse; occurs in spinal cord) PMID:20935643; IEA
- Magi2 (membrane associated guanylate kinase, WW and PDZ domain containing 2): involved in, IEA
- Ophn1 (oligophrenin 1): involved in, EXP (occurs in glutamatergic synapse; occurs in hippocampal formation) PMID:24966368; IDA (occurs in glutamatergic synapse; occurs in hippocampal formation) PMID:24966368; IMP (occurs in glutamatergic synapse; occurs in hippocampal formation) PMID:24966368
- Rapsn (receptor-associated protein of the synapse): involved in, IEA
- Syngap1 (synaptic Ras GTPase activating protein 1): involved in, ISO

Further genes annotated to more specific terms (18):
- Prickle1 (prickle planar cell polarity protein 1)
- Shank3 (SH3 and multiple ankyrin repeat domains 3)
- Shank2 (SH3 and multiple ankyrin repeat domains 2)
- Dlg4 (discs large MAGUK scaffold protein 4)
- Dlg2 (discs large MAGUK scaffold protein 2)
- Dlg1 (discs large MAGUK scaffold protein 1)
- Dlg3 (discs large MAGUK scaffold protein 3)
- Arf6 (ARF GTPase 6)
- Prickle2 (prickle planar cell polarity protein 2)
- Ppfia2 (PPFI scaffold protein A2)
- Csmd2 (CUB and Sushi multiple domains 2)
- Dlgap1 (DLG associated protein 1)
- Mpp2 (MAGUK p55 scaffold protein 2)
- Psd (pleckstrin and Sec7 domain containing)
- Ctnnd2 (catenin delta 2)
- Dgkz (diacylglycerol kinase zeta)
- Shank1 (SH3 and multiple ankyrin repeat domains 1)
- Tanc2 (tetratricopeptide repeat, ankyrin repeat and coiled-coil containing 2)

Identifier: GO:0098880
Parent terms: is a postsynaptic density organization; is a maintenance of synapse structure
Child terms with annotated genes: maintenance of postsynaptic density structure (19)
